MAGEE2 (Homo sapiens): relations recorded in MSigDB transcription factor motif sets

MAGEE2 has its expression controlled by NRF1; POU2F1.